# glia limitans

Organism: Mus musculus
Source: Alliance of Genome Resources curated wild-type expression
Aspect: anatomical structure

Genes expressed here (1):
- Synm (synemin, intermediate filament protein): (TS25, immunohistochemistry) PMID:16817202; (TS27, immunohistochemistry) PMID:16817202; 2 more

Identifier: EMAPA:38294
Parent terms: part of central nervous system
